Organism: Drosophila melanogaster
Source: FlyEnrichr library GO Biological Process 2018
Set type: genes annotated to a Gene Ontology biological process

Genes (27):
- CG15096 (uncharacterized protein)
- CG18788 (uncharacterized protein)
- CG3036 (uncharacterized protein)
- CG33934 (uncharacterized protein)
- CG3649 (uncharacterized protein)
- CG6978 (uncharacterized protein)
- CG7091 (uncharacterized protein)
- CG7309 (uncharacterized protein)
- CG7881 (uncharacterized protein)
- CG9826 (uncharacterized protein)
- CG9864 (uncharacterized protein)
- dmGlut (Dietary and metabolic glutamate transporter)
- Indy (I'm not dead yet)
- Indy-2 (I'm not dead yet 2)
- l(2)03659 (lethal (2) 03659)
- MFS1 (Major Facilitator Superfamily Transporter 1)
- MFS10 (Major Facilitator Superfamily Transporter 10)
- MFS12 (Major Facilitator Superfamily Transporter 12)
- MFS14 (Major Facilitator Superfamily Transporter 14)
- MFS15 (Major Facilitator Superfamily Transporter 15)
- MFS17 (Major Facilitator Superfamily Transporter 17)
- MFS18 (Major Facilitator Superfamily Transporter 18)
- MFS3 (Major Facilitator Superfamily Transporter 3)
- MFS9 (Major Facilitator Superfamily Transporter 9)
- NaPi-T (Na[+]-dependent inorganic phosphate cotransporter)
- Picot (picot)
- VGlut (Vesicular glutamate transporter)

Gene list: anion transport (GO:0006820)
